Organism: Danio rerio
Source: Gene Ontology annotations
Aspect: molecular function
Evidence codes: IBA biological aspect of ancestor; IEA electronic annotation; ISS sequence or structural similarity

Genes annotated directly (4):
- pus1: enables, IBA; IEA
- pusl1: enables, IBA
- rpusd1: enables, ISS
- rpusd4: enables, ISS; IEA

Further genes annotated to more specific terms (2):
rpusd2, trub2

GO term: tRNA pseudouridine synthase activity
Catalysis of the reaction: tRNA uridine = tRNA pseudouridine. Conversion of uridine in a tRNA molecule to pseudouridine by rotation of the C1'-N-1 glycosidic bond of uridine in RNA to a C1'-C5.
Identifier: GO:0106029
Synonyms: transfer ribonucleate pseudouridine synthetase activity; transfer RNA pseudouridine synthetase activity; tRNA-pseudouridine synthase activity; tRNA-uridine isomerase activity; tRNA-uridine uracilmutase activity
Parent terms: is a pseudouridine synthase activity; is a catalytic activity, acting on a tRNA
Child terms with annotated genes: tRNA pseudouridine(38-40) synthase activity (2); tRNA pseudouridine(55) synthase activity (1); tRNA pseudouridine(32) synthase activity (1); tRNA pseudouridine(31) synthase activity (1)
